Organism: Xenopus laevis
Source: Gene Ontology annotations
Aspect: biological process
Evidence codes: IDA direct assay; ISS sequence or structural similarity

Genes annotated directly (2):
- spdyc.L (speedy/RINGO cell cycle regulator family member C L homeolog): acts upstream of or within, IDA PMID:10202150
- spdyc.S (speedy/RINGO cell cycle regulator family member C S homeolog): acts upstream of or within, ISS

GO term: positive regulation of cyclin-dependent protein serine/threonine kinase activity
Any process that activates or increases the frequency, rate or extent of CDK activity.
Identifier: GO:0045737
Parent terms: is a regulation of cyclin-dependent protein serine/threonine kinase activity; is a positive regulation of cell cycle; is a positive regulation of protein serine/threonine kinase activity; is a positive regulation of cyclin-dependent protein kinase activity
